Gene list: LCMT1
Species: Homo sapiens
Database: Harmonizome dataset Pathway Commons Protein-Protein Interactions
Description: leucine carboxyl methyltransferase 1. LCMT1 catalyzes the methylation of the carboxyl group of the C-terminal leucine residue (leu309) of the catalytic subunit of protein phosphatase-2A (PPP2CA; MIM 176915) (De Baere et al., 1999 [PubMed 10600115]).[supplied by OMIM, Mar 2008] (NCBI Entrez Gene Database, 51451)
Link: http://www.ncbi.nlm.nih.gov/gene/51451
Set type: interacting protein
Association: protein-protein associations from low-throughput or high-throughput protein-protein interaction data
Measurement: association by data aggregation

Genes (7):
HNF4A, TAB1, BRCA1, SUMO2, PPP2CB, FXR2, UBC
